Organism: Homo sapiens
Source: TransmiR v3, ChIP-seq

Level 1: binding at a predicted promoter (96):
- hsa-mir-1-2
- hsa-mir-10396a
- hsa-mir-12125
- hsa-mir-12136
- hsa-mir-1245a
- hsa-mir-1258
- hsa-mir-1267
- hsa-mir-1299
- hsa-mir-133a-1
- hsa-mir-140
- hsa-mir-1471
- hsa-mir-28
- hsa-mir-30b
- hsa-mir-30d
- hsa-mir-3118-3
- hsa-mir-3121
- hsa-mir-3122
- hsa-mir-3132
- hsa-mir-3139
- hsa-mir-3160-1
- hsa-mir-3173
- hsa-mir-3198-1
- hsa-mir-3606
- hsa-mir-361
- hsa-mir-3620
- hsa-mir-3648-2
- hsa-mir-3650
- hsa-mir-3907
- hsa-mir-3941
- hsa-mir-4277
- hsa-mir-4308
- hsa-mir-4317
- hsa-mir-4326
- hsa-mir-4327
- hsa-mir-4330
- hsa-mir-4431
- hsa-mir-4463
- hsa-mir-4477a
- hsa-mir-4481
- hsa-mir-4482
- hsa-mir-4488
- hsa-mir-449a
- hsa-mir-449b
- hsa-mir-449c
- hsa-mir-4526
- hsa-mir-4639
- hsa-mir-4682
- hsa-mir-4694
- hsa-mir-4706
- hsa-mir-4708
- hsa-mir-4743
- hsa-mir-4759
- hsa-mir-4764
- hsa-mir-4786
- hsa-mir-4797
- hsa-mir-4803
- hsa-mir-510
- hsa-mir-5186
- hsa-mir-5190
- hsa-mir-548a-3
- hsa-mir-548ae-1
- hsa-mir-548au
- hsa-mir-548o-2
- hsa-mir-548t
- hsa-mir-548z
- hsa-mir-550a-1
- hsa-mir-5572
- hsa-mir-5591
- hsa-mir-562
- hsa-mir-5681b
- hsa-mir-569
- hsa-mir-5690
- hsa-mir-601
- hsa-mir-6077
- hsa-mir-6082
- hsa-mir-6084
- hsa-mir-619
- hsa-mir-629
- hsa-mir-630
- hsa-mir-661
- hsa-mir-663a
- hsa-mir-6715b
- hsa-mir-6746
- hsa-mir-675
- hsa-mir-6761
- hsa-mir-6890
- hsa-mir-7-1
- hsa-mir-7150
- hsa-mir-7152
- hsa-mir-759
- hsa-mir-7973-2
- hsa-mir-7978
- hsa-mir-8065
- hsa-mir-8070
- hsa-mir-92b
- hsa-mir-9985

Level 2: binding at a promoter supported by high-throughput data (4):
hsa-mir-4461, hsa-mir-4485, hsa-mir-6742, hsa-mir-6866

Transcription factor: DDX5 (DEAD-box helicase 5)
